Organism: Mus musculus
Source: miEAA, miRTarBase mature

microRNAs (1):
mmu-miR-181a-5p

microRNA set: Gosr1
